Organism: Homo sapiens
Source: Comparative Toxicogenomics Database

Marker or mechanism genes (4):
- HRAS (HRas proto-oncogene, GTPase): OMIM 162900
- PIK3CA (phosphatidylinositol-4,5-bisphosphate 3-kinase catalytic subunit alpha): OMIM 162900
- FGFR3 (fibroblast growth factor receptor 3): OMIM 162900
- NRAS (NRAS proto-oncogene, GTPase): OMIM 162900

Disease: Epidermal Nevus
Identifier: MESH:C580062
